GO term: GCN2-mediated signaling
Species: Candida albicans SC5314
Database: Gene Ontology annotations
Description: A series of reactions in which a signal is passed on to downstream proteins within the cell via GCN2 (also known as EIF2AK4), an intracellular protein kinase that is activated by stress signals, such as amino acid starvation.
Identifier: GO:0140469
Synonyms: EIF2AK4-mediated signaling
Parent terms: is a integrated stress response signaling
Aspect: biological process
Evidence codes: IBA biological aspect of ancestor; IEA electronic annotation

Genes annotated directly (2):
- ASC1 (40S ribosomal protein RACK1): acts upstream of or within, IEA
- CAALFM_CR00820CA (uncharacterized protein): involved in, IBA
